Transcription factor: MYSM1 (Myb like, SWIRM and MPN domains 1)
Species: Homo sapiens
Database: ChEA3 tissue library, lymphatic
Content: genes co-expressed with the factor in samples of this tissue

Co-expressed genes (300):
RNPC3 ZMYM6 NKTR ZFC3H1 BTAF1 DPP8 DMTF1 CEP120 FNBP4 REV1 USP45 ATP8A1 ATXN7 MTX3 ALG13 OGA KRR1P1 CD84 BRD10 ZBTB40 EPM2AIP1 CBFA2T2 CEP95 SLC4A7 TUT4
BBIP1 CHD2 CTC-493P15.2 SYNE2 DYRK1A ZBTB25 CCNT2 OGT NAA16 GOLGA2P5 SYNRG DOP1A NPHP3 ADGB BICRAL CCT6A2P PAPOLG PRP4K RICTOR DDX6 ATG2B EBLN2 NIPAL3 DIDO1 ANKHD1
MON2 XRN1 HELB ASB14 RPL7AP10 ZNF37BP KDM7A CARF RBAK UBR1 DCAF16 PHC3 CCDC66 RP11-274B21.1 RP1-130L23.1 RLF ARRDC5 HAUS3 TBCK RBM33 ZNF721 ATP6V0A2 MED23 AC093162.5 DOCK11
ZNF24 SMCHD1 ZNF451 CHRM5 NSD3 PCNX2 NIPBL PCM1 VILL TENT4B SF3B1 PHF8 GPBP1L1 HEATR9 TRIM66 USP37 IRAK4 COA1 OTULIN ZNF780B CREBBP VWA8 RP11-564A8.8 SLFN14 RASGRP1
RP11-30L15.4 CCDC88C CEP192 TRAV12-2 VPS13D TTC14 DCAF17 MED17 LHX4 AKAP9 USF3 PPP1R21 TRAV8-6 KLHL32 AKR1B15 ATM TRAV5 RALGAPB CNOT1 ASH1L KCNV1 USP34 DDX17 ARL10 RP11-386I23.1
RFX3 CEP135 UGT8 TNKS2 ZNF83 SPG11 CLDN20 BRPF1 RNF19A RP11-438J1.1 HYKK PPP2R5C COG3 UBR4 ZNF236 SETD2 RASA1 POLG2 TTC39B ZNF365 STK33 TMC2 ZBTB11 IGSF9B ZNF284
XPO6 CREBZF EP300 FRYL PTAR1 ZNF558 CARINH TARBP1 GALR1 APPL2 ZC3H11A SH2D6 NEU3 UBR5 CDK12 ZNF175 PTPRC VPS13B RBM26 SH3YL1 RUBCN RESF1 PNISR USP36 TCEANC
ZNF681 RELCH ZNF548 ITSN2 SECISBP2 ZNF562 TAF4B ZBTB37 GPR155 GIMAP3P ZNF746 LRCH1 OTUD3 CCDC39 CDAN1 TRAPPC10 FAM193A RP11-213G2.3 HSF5 RP11-327P2.7 SLC38A1 KIAA1328 SETX DPY19L2P2 TPR
NECAP1 SGTB KDM4C RP11-686D22.10 MRE11 CHIC1 ETS1 MFSD6 PEX1 SIDT1 RALGAPA1 RP11-455G16.1 RGS17P1 SMG1 MECP2 POGZ RBM39 ZNF789 ZNF621 KMT2A MED13 SP1 LRRC8C RP1-272E8.1 USP24
WNK1 SLC5A5 BIRC3 ANGEL2 SLF2 PAIP1P1 TASOR ZNF141 GVINP1 PIK3C3 STK31 ABC13-47488600E17.1 PCF11 MYCBP2 ZBTB21 PSMD10P1 CNOT6L CAPRIN2 NCOA1 CYB5R4 FAM228B STX16-NPEPL1 ZNF292 BTN3A1 PTBP2
HNRNPA1P49 TMEM131L TTC22 MDN1 N4BP2L2 ASLP1 HTN3 CHD9 ICE2 XPO4 MSL3 AC074141.3 MALT1 PIAS1 RFFL UTP25 CASP8 CCNT1 NUFIP2 OCLM TLK1 SNRPGP4 RSBN1 TRMO KDM3B
RP11-568G11.4 SIMC1 RP11-597D13.7 PIGG SLC14A2 ZXDA ZNF224 CHD8 CTDSPL2 ZCCHC2 MTND4P23 PDE7A SCAF11 ZNF655 KIR3DX1 LINC02210 TRAV26-1 TTC21B CDKN1B PHF3 FAN1 SLC18A1 GPRIN3 ZNF815P TMEM182
